# DMPK1

Organism: Homo sapiens
Source: Harmonizome dataset Kinase Library Serine Threonine Kinome Atlas
Set type: kinase
Association: substrate-kinase associations from high-thorughput phosphoproteomics data
Measurement: protein phosphorylation by PSPA

dystrophia myotonica-protein kinase. The protein encoded by this gene is a serine-threonine kinase that is closely related to other kinases that interact with members of the Rho family of small GTPases. Substrates for this enzyme include myogenin, the beta-subunit of the L-type calcium channels, and phospholemman. The 3' untranslated region of this gene contains 5-37 copies of a CTG trinucleotide repeat. Expansion of this unstable motif to 50-5,000 copies causes myotonic dystrophy type I, which increases in severity with increasing repeat element copy number. Repeat expansion is associated with condensation of local chromatin structure that disrupts the expression of genes in this region. Several alternatively spliced transcript variants of this gene have been described, but the full-length nature of some of these variants has not been determined. [provided by RefSeq, Jul 2008] (NCBI Entrez Gene Database, 1760)

Genes (100):
LARP1 SAP30L ZBTB44 PPP1R1A PPP1R1C PPP1R1B CRACDL TNNI3 KIAA1671 PRICKLE3 EMSY ZNF106 NCBP1 HEXIM1 CDKN1B CDKN1A BRCA1 CAAP1 ATF7 TRA2A PDE3A PDE3B SCAF1 WNK1 HEATR3
CTR9 PBRM1 ZNF687 MYO18A VASP WDR62 NEBL APOBEC3B SF3B1 TRPC1 PLEKHA3 THOC5 CREBZF RPL15 TOR4A SUPT6H MYO3A RACGAP1 BAHD1 TRPS1 MVD SRSF2 MICAL3 DEPDC5 PIP5K1C
PYGO2 TP53BP1 MAP3K11 RARG GRIN1 APC CDR2L ATOSB SRRM1 SRRM2 ARHGAP21 PAWR RARA PRKD3 SLC4A4 STIM1 CDCA2 WBP1 CHKB DSP CHERP SKI GON4L PRKD1 PIANP
JMJD6 RALA POU5F1 SETD1A SLX9 PPIP5K2 NELFA TWIST1 NUMA1 YJU2B CHD8 GRWD1 UBR5 DGAT1 CLK1 KIF4A BAG6 SUN2 SUN1 ZNF212 SF1 NHS LIMK2 LIMK1 UBE2O
